Organism: Mus musculus
Source: TISSUES (Jensen lab), knowledge channel; confidence from 1 to 5
Aspect: BrendaTissueOBO

Genes annotated directly: confidence 4, UniProtKB-RC (12):
- Bod1l (biorientation of chromosomes in cell division 1-like)
- Cyb561a3 (cytochrome b561 family, member A3)
- Ezh1 (enhancer of zeste 1 polycomb repressive complex 2 subunit)
- Fto (FTO alpha-ketoglutarate dependent dioxygenase)
- Lgals3bp (lectin, galactoside-binding, soluble, 3 binding protein)
- Pcmtd2 (protein-L-isoaspartate (D-aspartate) O-methyltransferase domain containing 2)
- Pigm (phosphatidylinositol glycan anchor biosynthesis, class M)
- Pomk (protein-O-mannose kinase)
- Prpf40a (pre-mRNA processing factor 40A)
- Rhot1 (ras homolog family member T1)
- Sorbs2 (sorbin and SH3 domain containing 2)
- Spsb1 (splA/ryanodine receptor domain and SOCS box containing 1)

Term: vein
Any of the tubular branching vessels that carry blood from the capillaries toward the heart.
Identifier: BTO:0000234
Parent terms: is a blood vessel
